Intrinsic apoptosis suppressors, FerrDb: gene and evidence
Organism: Homo sapiens
Each line gives the evidence, then the gene.

GOBP: negative regulation of intrinsic apoptotic signaling pathway [RTKN2 inhibits Intrinsic-apoptosis; go] -> RTKN2
GOBP: negative regulation of intrinsic apoptotic signaling pathway [TMBIM6 inhibits Intrinsic-apoptosis; go] -> TMBIM6
GOBP: negative regulation of intrinsic apoptotic signaling pathway [GATA4 inhibits Intrinsic-apoptosis; go] -> GATA4
GOBP: negative regulation of intrinsic apoptotic signaling pathway [URS00002075FA_9606 inhibits Intrinsic-apoptosis; go] -> URS00002075FA_9606
GOBP: negative regulation of intrinsic apoptotic signaling pathway [HERPUD1 inhibits Intrinsic-apoptosis; go] -> HERPUD1
GOBP: negative regulation of intrinsic apoptotic signaling pathway [URI1 inhibits Intrinsic-apoptosis; go] -> URI1
GOBP: negative regulation of intrinsic apoptotic signaling pathway [NONO inhibits Intrinsic-apoptosis; go] -> NONO
GOBP: negative regulation of intrinsic apoptotic signaling pathway [PARK7 inhibits Intrinsic-apoptosis; go] -> PARK7
GOBP: negative regulation of intrinsic apoptotic signaling pathway [CD44 inhibits Intrinsic-apoptosis; go] -> CD44
GOBP: negative regulation of intrinsic apoptotic signaling pathway [PINK1 inhibits Intrinsic-apoptosis; go] -> PINK1
GOBP: negative regulation of intrinsic apoptotic signaling pathway [FYN inhibits Intrinsic-apoptosis; go] -> FYN
GOBP: negative regulation of intrinsic apoptotic signaling pathway [ARMC10 inhibits Intrinsic-apoptosis; go] -> ARMC10
GOBP: negative regulation of intrinsic apoptotic signaling pathway [MAGEA3 inhibits Intrinsic-apoptosis; go] -> MAGEA3
GOBP: negative regulation of intrinsic apoptotic signaling pathway [PLAUR inhibits Intrinsic-apoptosis; go] -> PLAUR
GOBP: negative regulation of intrinsic apoptotic signaling pathway [MAPK8IP1 inhibits Intrinsic-apoptosis; go] -> MAPK8IP1
GOBP: negative regulation of intrinsic apoptotic signaling pathway [HYOU1 inhibits Intrinsic-apoptosis; go] -> HYOU1
GOBP: negative regulation of intrinsic apoptotic signaling pathway [BCL2 inhibits Intrinsic-apoptosis; go] -> BCL2
GOBP: negative regulation of intrinsic apoptotic signaling pathway [TRIM32 inhibits Intrinsic-apoptosis; go] -> TRIM32
GOBP: negative regulation of intrinsic apoptotic signaling pathway [ATAD5 inhibits Intrinsic-apoptosis; go] -> ATAD5
GOBP: negative regulation of intrinsic apoptotic signaling pathway [SNAI1 inhibits Intrinsic-apoptosis; go] -> SNAI1
GOBP: negative regulation of intrinsic apoptotic signaling pathway [TAF9 inhibits Intrinsic-apoptosis; go] -> TAF9
GOBP: negative regulation of intrinsic apoptotic signaling pathway [USP47 inhibits Intrinsic-apoptosis; go] -> USP47
GOBP: negative regulation of intrinsic apoptotic signaling pathway [CA3 inhibits Intrinsic-apoptosis; go] -> CA3
GOBP: negative regulation of intrinsic apoptotic signaling pathway [NOC2L inhibits Intrinsic-apoptosis; go] -> NOC2L
GOBP: negative regulation of intrinsic apoptotic signaling pathway [CREB3L1 inhibits Intrinsic-apoptosis; go] -> CREB3L1
